# negative regulation of vasoconstriction

Organism: Macaca mulatta
Source: Gene Ontology annotations
Aspect: biological process
Evidence codes: IEA electronic annotation

Any process that stops, prevents, or reduces the frequency, rate or extent of vasoconstriction.

Genes annotated directly: involved in, IEA (6):
ITGB1 ADM SVEP1 ITGA9 ITGA4 BMPR2

Further genes annotated to more specific terms (2):
- DOCK5 (dedicator of cytokinesis 5)
- DOCK4 (dedicator of cytokinesis 4)

Identifier: GO:0045906
Synonyms: down regulation of vasoconstriction; down-regulation of vasoconstriction; downregulation of vasoconstriction
Parent terms: is a regulation of vasoconstriction; is a negative regulation of multicellular organismal process
Regulates: negatively regulates vasoconstriction
Child terms with annotated genes: negative regulation of vascular associated smooth muscle contraction (2)
